Organism: Homo sapiens
Source: Harmonizome dataset GO Biological Process Annotations 2025
Set type: biological process
Association: gene-biological process associations from curated gene annotations
Measurement: association by literature curation

Genes (9):
- ADGRB1 (adhesion G protein-coupled receptor B1)
- MAPK14 (mitogen-activated protein kinase 14)
- MYOD1 (myogenic differentiation 1)
- EHD2 (EH domain containing 2)
- CD53 (CD53 molecule)
- SCGB3A1 (secretoglobin family 3A member 1)
- FLOT1 (flotillin 1)
- EHD1 (EH domain containing 1)
- RIPOR2 (RHO family interacting cell polarization regulator 2)

Gene set: positive regulation of myoblast fusion
Any process that activates or increases the frequency, rate or extent of myoblast fusion. (Gene Ontology, GO_1901741)
Link: http://amigo.geneontology.org/amigo/term/GO:1901741
